Organism: Homo sapiens
Source: Harmonizome dataset Allen Brain Atlas Adult Human Brain Tissue Gene Expression Profiles
Set type: tissue
Association: gene-tissue associations by differential expression of gene across tissues
Measurement: gene expression by microarray

High expression (1637):
TEX46, MPC2, MYLK2, IBSP, EMB, FAM209B, CACTIN, RFX5, PLSCR5, HSPB7, ARMH4, ARID5A, SURF2, CPB1, NDUFA2, GHRL, FFAR4, MRPL50, SLC25A3, OR4N3P, NKAPL, INHBB, SRL, OR4N2, MAF,
TBX6, SUOX, COX7B, ARL4C, CENPU, RHCE, NDUFB10, MRPL35, ATOH7, KRTAP4-2, TMEM184A, PABPC4L, OR13C4, HDHD2, MCM3, GHITM, LOC727803, LINC01114, CD24, KRTAP21-2, PDSS2, CIB3, ERRFI1, ADH4, GRB14,
PSG7, SLC17A3, RWDD1, PSMA3, NGLY1, DLAT, FUNDC2, NDUFA6, DIRAS1, KGD4, OR4K1, NDUFV2, TRMT10A, MXRA5, SLC25A5-AS1, SLC17A5, MTX3, AIM2, VMA22, BLVRA, SIX4, CNTNAP2, SIGLEC5, WHRN, SEPHS2,
MYL12A, ZNF385A, HOXC11, F10, ATAD1, PLA2G7, GFM2, TMEM141, UQCRBP1, AGMAT, LINC00479, AKR1B10, UQCRQ, LDLRAD2, OR13H1, OR5T3, SPTY2D1, PNPO, LOC729164, UQCRB, ATP5ME, SLC4A11, ACBD3, COX6C, GPAT3,
PRPF40B, FADD, NSMCE2, GARIN5A, PFDN1, CCR1, CXCL3, TOMM22, CHD6, PSME1, UQCRH, ZNF425, SRP14P1, C19orf53, PRDX2, ADARB1, ZNF165, COX17, RPP25, CCDC152, ERP29, NOS3, ADAM29, LINC00652, CDS1,
CWC15, NDUFB7, HCP5, MIR1-1HG, UBE2D3, FN3K, RPS6KA2, ZYX, MFF, CCDC127, TBC1D3P5, MRPL13, CDCA8, MRPS12, THAP8, ZNF513, MAFB, MCF2L-AS1, AJM1, SLC25A20, DNAJA3, SLC28A1, OR51G2, EDN3, DLX3,
ITPRID1, SLC38A1, JMY, ELOA3P, ATP1B1, PINX1, EPHX1, MRPS25, AGGF1, USP35, SPINK8, UGP2, GAL3ST2, PIAS2, ATP5PD, SEC22B, MESP2, FANCI, STK40, DNAJC16, TMEM11, DPM2, NLRC4, LOC401021, TCEAL8,
HSPE1, DESI1, LINC02694, SACS, LOC284072, COA8, FGF21, CLEC2L, NDUFV3, LRR1, GZF1, ANXA5, CMYA5, OR7E24, MRPS10, TKT, CERK, MRPS35, TNIP1, HSPE1P7, RELT, PARG, VMO1, RHEB, DBX1,
ATP4B, EPB42, NARS1, SNX12, GORASP1, SCRT1, ILK, EML2, STAU2, LINC02076, ATP5F1C, ATP5F1D, CPLX1, TMEM88, LCNL1, TACC3, MTLN, NDRG4, HINT2, SLC7A1, DEPDC4, NDUFA3, TAF12, OR8B8, EID2,
TMEM14C, NEURL3, RHBDF1, MRPL12, MGST3, DUXA, MRPL52, MRPL47, COXFA4L2, CLTB, COX14, SHE, TRAPPC13, OR2T1, CCDC69, OR8S1, WNT11, SMAD6, TMEM14B, MSANTD4, KRT17P5, TDH, NOTCH3, TYR, MRPL58,
AIFM1, PTH1R, ARL2BP, ENTR1P2, TIMM8B, ORMDL3, TMEM79, SLC43A1, ERICH2, TCIRG1, SNX24, LMO2, FRAT2, LRCOL1, ATP5F1E, LOC649330, HLA-F-AS1, C19orf38, MRPL2, SLC5A4, TRPT1, ATP5MC3, GADD45GIP1, RTL4, OR8G2P,
ATP5PO, VPS18, PRRG4, MRPL39, ASB15, UGT2B28, HMBS, PPTC7, DDX11, USP8, MITF, LINC00472, KRTAP3-2, ELOVL6, PSMF1, FKRP, CBX3, SCLY, MAS1L, EIF4G2, SLC39A7, LOC100129434, GAS6, ABCB7, RLN2,
KRT71, OR2M5, RUNX3, TNFRSF12A, LDHB, TWNK, GTPBP4, SLC38A2, KRTAP4-5, MTCP1, FITM2, SENP5, ABCA9, VAPB, GAPDH, LAMC3, NDUFA1, TENT5B, CRMA, ABHD3, SOAT2, ANGPTL1, PDCL, PGK2, OR4X2,
DNAJC8, LAMTOR1, PPP1R3B, CCDC25, GSTK1, CBX2, SERF2, C4orf33, SLC22A20P, SERF1B, CYP3A4, NDUFC1, WDR62, FGFBP1, MUC3A, AP1S2, ZNF683, DHFR, NDUFS1, CDK7, LINC02914, GNG11, IFTAP, IDI2, SLC46A1,
FKBP15, C17orf75, TIMMDC1, EMILIN2, FRMD3, LOC149351, MGST2, FETUB, GRPEL1, ATP5MF, TRIP10, MYL6, CEBPZ, ZFAND6, BLOC1S1, PPP1R14B, SLC19A3, MAP3K20, PSMG4, SRARP, HYOU1, RAB32, FGL1, SLC9A8, MROH5,
RPP38, ATP1A2, PTGFRN, MRPL27, LOC284600, C1QL1, OXGR1, CHCHD7, HECTD3, RBM42, TMEM187, FBXL19-AS1, SSR2, DPP9, GNRHR, ACADM, TM4SF18, EIF2AK4, LIPI, IL32, TMPRSS11E, PCGF1, C18orf32, HIGD1B, SNX21,
UQCRHL, NDUFB9, ELOVL7, SOD2, TOP3B, CDPF1, CHRDL2, DSP, KRTAP10-5, ESRRA, TMEM217, FGR, MS4A15, DEF8, CETN4P, CCDC150, SCARF1, SH3BP4, CMBL, LANCL3, FSTL1, MRPS33, TUSC2, SUN5, ISCA2,
CDH3, ZW10, NDUFS4, RAD18, TARS1, HBG1, PATL2, SLC25A6, SMIM11, KCMF1, MRPS21, PPIL1, TTR, NUDT15, HYAL1, SPMAP2, ZBTB40, LGI2, HBD, PHOSPHO1, SNTG2, RNASEL, LZIC, KCNG1, TRPC5,
TUBB1, HAPLN1, HSD17B12, CAVIN3, PGAM1P8, CFHR3, MCHR2-AS1, SERPINB10, CMC1, MAP9, DNASE1L1, ZC3H10, HBG2, GPR85, ATP1A3, COLQ, SPIB, SYT3, ADM, SMIM8, DAXX, LOC338620, GLYCTK, LILRA4, GNL3,
FAM216A, CKMT2, EIF3B, LINC00515, EXT2, MTND4P12, WDFY3-AS2, TP53AIP1, AP1M2, TAS2R39, ATF4, SDHAF2, EIF5A2, ADAM23, NQO2, NDUFAB1, UBTD1, IGFBP6, HBA2, KCNN4, DMBT1, RAMP2, HBB, AZIN2, MAGEB1,
FHOD3, OR10Q1, CRYBA2, CHEK2P2, OR5F1, COX5B, RNF113A, MRPS28, PF4, AUH, MAP6, KCNH2, MTRF1L, SERPINF2, FBLIM1, NSUN4, PLEKHA8P1, ALOX15, CHMP4B, TMEM223, PCYT1A, HBA1, RUNX1-IT1, ZNF503, TEN1,
LMOD3, PFDN6, HCN1, CYP2C8, CNIH1, PYGM, RAB3IL1, FN1, SPCS2, WDR12, PPARGC1A, ALOX12B, ADCY4, LSS, WDR53, PDP2, ACYP1, MMUT, NHLRC1, EMP2, FSD2, MRPL33, ECT2, COX5A, SNRNP25,
HBZ, TCIM, PTPRCAP, SLC34A2, CAPZB, MRPL21, IQCF2, MOB2, SCML1, BMS1P4, ACAN, ATP5PF, PDE6D, CD109, MRM1, OR2L13, LY96, KIF7, EMILIN1, KRTAP5-4, SLC7A8, SYNE3, DARS2, SLFN12, HORMAD2,
PAPPA2, DQX1, CRYBB1, ARMC1, NDUFA12, OXNAD1, TTC4, MPC1, TAS2R41, COX6B1, PIGY, SMIM7, UBAP1, LIPT2, PRDM13, ARL6IP5, TMPPE, TGM2, KLHL11, VSTM4, MIEN1, ZC3H13, CENPK, ZNF511, CD320,
CDC5L, EEF1E1, NXNL1, DFFA, VDAC2, MSL3B, SLC25A19, TPD52L2, CHEK2, VEGFB, AOC1, HTR1E, CEND1, C6orf120, COX7C, EMCN, LAMB2, CCDC89, CAMKMT, LOC389831, ROMO1, COL6A6, ESAM, ARPC5L, PCNP,
KCTD8, INA, IFNAR1, SGPP2, SEC31A, RNF175, CCNB2, H4C6, OSBPL6, COPB2, MTFP1, RRP36, LRRC52, RPS26, TMEM70, PRKY, TMEM169, URB1-DT, MYOM1, CD19, FABP4, CLEC3B, RWDD2B, CCDC160, DNAAF2,
LBH, STK38L, NGF, ICAM2, FOXL1, CYP2D7, STT3A, HCN2, YWHAG, MRPL45P2, CXCL1, OR3A3, SIAH3, GLA, RETSAT, ATPSCKMT, EIF3H, RHOBTB1, EXOC5, ATP5IF1, FAM3B, FAM124B, OR2T27, RHOBTB2, IDH3G,
ATPAF2, CD8A, MRPL48, COTL1, MASTL, COMMD8, VAMP1, FASTKD4, CRB3, GPR31, ITGA5, GON7, SDAD1, OLFML2A, PITPNA, C1GALT1C1, OR1D5, GLRX2, MRPL22, TIE1, SGPL1, HRC, PARD6G-AS1, GAS2, DDX59,
RFPL4A, OR5K3, ATP6V1E2, CCNB3, DNAJC28, NDUFS8, HMGB3P6, TPMT, VSIG10, HOXD11, CD3G, RNF149, RBX1, TESMIN, ARFGEF1, MTMR7, FTSJ3, MARS2, MED11, ACTR6, TIMM50, HOXA11, DAB2, HACL2, TRMU,
METTL21A, CLEC18B, TSFM, SIKE1, COMTD1, MSLNL, MGC72080, PGK1, TACO1, OGN, ASB13, EDN1, MAP7D2, PIPOX, ALG11, EPPK1, SSUH2, OR11H12, CCDC184, CFH, ZNF407-AS1, PKM, NDUFA7, MICOS13, KPLCE,
RALB, PATE2, STYXL1, SH2D3A, NSMCE3, NDUFB1, PAM16, TGIF2, GJA4, KATNAL2, KCTD18, SLC39A8, CHURC1, PPIC, OSCAR, TMEM45B, UQCRC1, MRPL1, MYCNOS, CD8B, TNS2, TM4SF1, CACNG5, HLA-B, ADSS2,
ST8SIA1, DCN, FAM149B1, EXOC1, SDC4, HES6, NDUFS6, MISP, SLC35C1, CNIH4, CHRNG, ADGRF1, ZBTB22, SEC14L4, TMEM267, LOC729458, SLC16A6, UQCC2, NRTN, PLA2G4F, CLTRN, E2F7, DNAJC25, CTSB, SOCS3,
REXO1, COX6A1, MGC24103, BAG1, BMP6, ALAS2, STX1B, C6orf132, LINC01233, LYPD5, RRS1, POLR3D, CISD2, LRRC8D, LUM, FCGBP, MARCHF10, NCOR2, TNFSF13, UEVLD, GZMA, RHCG, MTREX, ALG3, LOC100128843,
MYL9, MROH7, MTRES1, AURKAIP1, FAM167A-AS1, P2RY14, OR2AG2, TCF23, NPEPPS, SLC20A1, VDAC1, CRYBG1, COX7A2, PRDM5, NLRP9, MCEE, NKX3-1, UQCR11, DNAJC15, CALB2, SPDYA, CXCL12, MIX23, SIPA1L2, NDUFB3,
MRPS15, BTNL10P, XKRX, TRAPPC2B, COPE, FSCB, METTL21C, SEPHS1P4, LOC728024, ILRUN, NCKAP1L, CCNB1, OR10G2, RASL10B, OR4D6, BDH2, PPP1R27, CFAP221, PRM1, LOC400553, NUDT5, LINC01120, OLFML1, WDR43, STX8,
RFX2, SMAP1, SESN3, BIVM, SLC30A2, TLR10, CT45A3, MYG1, FMOD, ROPN1L, ODAD3, POLD4, RECQL, PIK3CA, ZNF428, GADD45A, ABCG2, MADCAM1, TTPAL, POFUT1, PIGB, ABHD11, ZNF474, ENPP5, ATP6V1G1,
ROBO4, SF3B4, FUNDC1, ARRDC1, PRKCSH, PKP1, CCDC62, MORC1, MRGPRE, EDNRA, SLC40A1, FCMR, PCDH12, TIGD7, ATR, POMP, MTOR, ZNF860, PCYOX1L, FCAMR, WASHC2A, TCTN3, NOB1, SMCO3, ECM1,
IRAK4, CHST9, POMC, BCL2L12, SLC47A1, HLA-F, GGT5, KCNC4, SLC25A15, KRTAP19-4, UBE2A, IL4R, ODAPH, BANF1, FOXF2, TNFSF10, GSTA1, TMEM108, BTF3L4, NUDT12, DHX34, ARRDC1-AS1, OR1F2P, MYC, TOMM7,
PRXL2B, UQCC5, ARPIN, RSPH14, CHMP4C, SHPK, PODN, MICOS10, TIMM23, MAP1LC3B, FBXO15, CLDN23, OR5A1, URM1, MSANTD3, M6PR, LRRC10, MED20, EEF1B2, POLR2K, LIAT1, SCTR, H1-1, TM9SF1, TMEM207,
PIGK, FOXO4, TYRP1, SPN, SYN3, DEFB128, ZNF641, CFL2, RASSF9, PLCB2, DEXI, AKAP10, PVALB, RAB33A, LINC00937, FAM215A, DAPK2, ATPAF1, LINC01191, OR2W5, OVOS1P, GRSF1, FAM199X, MSRB3, PDHX,
PAPOLG, SLIRP, SLC38A12, HSD17B7, MTMR6, RANBP6, WDPCP, MOSPD1, SH2D2A, ASPN, FAAP24, VWA1, TCN2, TMEM97, REXO2, CXCL8, AKR1B1, ZDHHC1, HLA-G, SNX1, HOXA2, ORMDL1, OR8B12, TTLL2, KRTAP5-1,
ATF6, ACOT13, ABCC11, SLC36A3, DDX52, ABCC1, TRIAP1, PCTP, RAB22A, MARCO, CPVL, DYM, MKRN1, TMTC4, LRRC37A6P, ZNF2, GIGYF2, PDHA1, PROKR2, HMCN2, CRIPTO3, GLRX3, C5orf58, LRRC32, IFT88,
IL18BP, ARG2, NFE2L1, ETFA, CASKIN2, OR5H1, COX16, GSTA3, DNASE1, TMX2, OR6C76, CALM2, RTCA, SAMD1, SOD1, SOAT1, PAQR9, KARS1, F13A1, CFAP161, VAV2, GUCY2GP, MRGBP, PTH2, PHF6,
NOX4, DMAC2, CA5A, ECSIT, HCN4, SLC22A25, RNF126, ENSAP3, TANC1, BTN3A2, TMEM119, TMA16, BPGM, COG5, PRPF4, COX4I2, MARK4, MYH9, CHI3L2, SEPTIN6, NCBP1, TMEM191C, RHOQP3, INGX, SIAE,
LOC729603, DNER, TIPIN, RBPMS, SFXN1, OR1L4, CS, MAP4, DEMA1, TGFB1I1, SYP, ACSBG2, TBC1D17, MNX1, STAP2, RPA3, NME5, MRPS26, EFHC1, B3GALT4, APCDD1L, SQLE, SLC43A2, H4C12, SRPRA,
PDIA3, CHCHD3, LENG1, COPZ2, LOC401131, CLIC5, CALML3, VEGFC, MTMR4, MAP3K9, OR2T5, MRPL36, C8orf33, LIM2, MPDU1, PLCD4, RILPL1, GPR174, PSMA4, KDM7A-DT, CARD9, POU2F3, ADAMTSL2, PELO, KCNH5,
TRIM34, SLC7A7, PSMA7, TIMM22, CP, SNAPIN, ANKRD22, MRPL41, CCDC13, NAA38, ABCC6, CPSF2, HIBADH, YIF1B, FANCF, SLC35B2, NDUFAF2, DNAAF8, RAB3GAP2, MAPDA, HAS3, C8orf76, CLEC14A, ARFGEF2, FOXE3,
PAXIP1-AS2, HLA-C, IFI27L1, TLR5, BTF3, FGF12, SPNS3, PGPEP1, ITGB3, AQP6, EXTL2, LRRFIP1, BST2, ITGA1, ANXA2R, PRUNE2, GPCPD1, KCNJ13, MTX2, RBBP8, CHCHD10, SERPINB9P1, PCP4, DNAI3, ACVRL1,
ABHD12, LRRC49, GPR108, CT55, F2R, NEU3, GLRX5, NDNF, TMEM256, E2F2, TPTE2P6, GIMAP2, GOT1, CTIF, TYW3, CR1, THAP1, S100A4, GLRA1, FER1L4, IARS2, MTERF3, CATSPER3, GID4, SOD3,
GPR15, DECR1, SRPRB, NAA25, MYL12B, DHRS7, COBLL1, FAM89A, LAMA3, HOXA7, RBM34, PLEKHG2, C1orf174, RIMKLA, XTBD1, TIMM10B, WARS2, ECSCR, DNAI1, ZFYVE19, BCORP1, TES, TTTY13, CLEC2B, TRNP1,
CMC4, CCDC92, PSMB8, PPCS, PACSIN2, GPANK1, ANAPC13, MRPS24, ADCY8, SBK1, RMDN1, MPP1, DCST2, POLR3B, PARS2, IDH3A, HSPA9, LRRC66, KLHL21, GDPD1, NUDT7, DPPA5, NEK11, LAIR1, TAF1,
ERICH6, GPR157, LOC100128174, UGT2A1, ELP5, ID1, OR7E156P, NEFH, DCANP1, OTUD6A, MYL3, ATP1B4, PLAC9, NAT16, SDSL, CORO2B, TPP2, PLA2G12A, LINC02875, DENND2D, LIN7B, ARV1, RCAN2, SLC10A1, EFCAB3,
NEFM, MIR1915HG, TM6SF1, TIGD5, NDUFS3, MGC45800, MIR22HG, SOCS2, TXNL1, SOX7, FAM3D, HOXB9, THAP10, NLRP1, CTDP1, COXFA4L3, CGB5, MRPL51, ZNF295-AS1, ZNF271P, NXF3, RTF2, KRT222, SLC61A1, UBQLNL,
CELA2A, CETP, ADAP2, ARHGEF15, KIF9, TMED6, AMFR, PRG3, GOT2, ATP6V0A4, TSPAN12, SDR16C5, TBCC, HBBP1, TRAPPC14, THAP4, CRIP1, TMPRSS15, SRP14, OR2M4, UBE4A, ZNF257, TP53TG1, PIGV, FXN,
HSPA12B, HSPA12A, CELF5, PATE3, BIN3-IT1, FAM193B, OGDH, PYROXD1, LRRN1, COX20, TROAP, HM13, SEMA7A, COL1A2, MUSTN1, PI4K2A, SETDB2, LOC100288560, TNFSF4, ACYP2, MUC12, NDUFAF5, PLBD1, KLC4, BSG,
STRADA, PHYHIPL, SLC20A2, D2HGDH, SLC23A2, CYYR1, MIS12, LRRC8E, GREM2, COL3A1, VEGFA, GIMAP6, ACR, POP5, TFCP2L1, MED28, LRP5, GMPR2, ST13P18, CLEC17A, PSMC2, BUD23, CLIC2, HYKK, LOC100289361,
TSKU, MEAK7, SYT2, CYCS, DNPEP, SUPT4H1, NTPCR, ACE2, COL4A4, RNF135, HIPK3, CAVIN2, SLC25A46, GNPTG, RAMAC, SIPA1, NDUFB2, IFT70A, SZRD1, KCTD7, DNAI7, GJA9, ANKMY2, CTAGE15, PROM1,
VPS36, COA5, TGFA, NDUFB6, FAM216B, KICS2, UBA5, CMTM3, SLFN5, FOXS1, SLC19A4P, CPT1A, FBXO28, TRIM15, F8, CCDC163, KANK4, KDSR, FKBP4, ZNF135, SELENON, IFIH1, PRKX, PEX7, S100P,
CSRP2, MARVELD2, CRTAC1, KCTD21, MTIF2, MAP7D3, MDH1, PPP1R3D, TBC1D22A-AS1, ASB5, TMEM60, DCAF12L2, LIMK1, HCG22, IRX5, FOXC1, GK3, STAU1, STEAP3, ARHGAP42, IGFBP7, GDF6, CLDN5, SLC35A2, ATP6V1F,
AK1, RRP12, CCDC146, DGLUCY, LOC339803, BOLA2, SMC2, SLC16A6P1, ERMAP, SLC11A1, RRM2B, GGACT, DCXR, PPP2R5D, FEN1, PRMT6, BCL6B, SNCG, SIM2, S100A6, SLC6A12, STARD7-AS1, NDUFS7, TMEM191A, SAMD4A,
CCM2L, MORN5, PAX8-AS1, LACTB2, LOC728470, RPGRIP1, DEFB124, PTRHD1, ANPEP, ZNF554, TAX1BP1, ID3, MICAL1, FHL5, FGF7P3, OR7E36P, CCDC66, ARL8B, SMAD7, MAP1LC3BP1, KIF11, OAZ3, RNF26, MTERF1, SDC3,
OLFM2, NFASC, TRPM4, SANBR, EMC10, GPR17, RMC1, ZNF213, PPP1R3G, CD248, MBD3L3, FSTL3, TSSK3, HIC1, TIMM9, PNPT1, SLC10A7, GSC2, CGN, AEN, TCF7, DACH1, CCDC74A, SLC16A3, TMEM143,
ACSM2A, TNIP2, PRDX5, EIF4E, OR4P4, CCRL2, HPS3, RBMS3, OR7E91P, GLI3, S1PR4, CDHR1, RHOQ, MYH10, JAGN1, DXO, PARM1, GSKIP, SFRP4, MRPS34, TMLHE, BAG2, HTR6, MALSU1, TMEM117,
NEDD4, TMSB4XP8, CCL5, CFAP97D1, JOSD2, GREB1, ABHD14B, SLC17A6, TNFRSF18, KRT8P41, KCNE3, NRROS, NSRP1, CCDC185, CYP2U1, PECAM1, MRPL23, RPS9, UXS1, PRRG2, SRBD1, KRTAP20-1, BCLAF3, PPP1R2, CISH,
ZNF561, TCN1, TIGAR, BRMS1, UBE2T, ZNF252P, TNPO1, IMPDH2, SPP1, HCCS, SCFD2, SPIC, TMEM120A, SYNJ2BP, RABL3, GDPD4, RTN4IP1, CLPSL1, RBM20, PCYT1B, ZNF367, MIMS1, C6orf136, SMG9, GAL3ST3,
OR8B3, FABP6, WDR75, LOC126170, NDUFV1, PUM3, COL6A5, CCDC86, TTTY10, ACBD5, CACFD1, PRKD1

Gene list: cochlear nuclei, right
